# Hematopoietic stem cell, Bone marrow, B-Acute Lymphoblastic Leukemia

Organism: Homo sapiens
Source: CellMarker 2.0
Tissue: Bone marrow
Condition: B-Acute Lymphoblastic Leukemia

Marker genes (27):
- ANGPT1 (angiopoietin 1): experiment (PMID 32470390)
- HTR1F (5-hydroxytryptamine receptor 1F): experiment (PMID 32470390)
- FLT3 (fms related receptor tyrosine kinase 3): experiment (PMID 32470390)
- HOXA3 (homeobox A3): experiment (PMID 32470390)
- MYCT1 (MYC target 1): experiment (PMID 32470390)
- KLF1 (KLF transcription factor 1): experiment (PMID 32470390)
- FAM301: experiment (PMID 32470390)
- CRYGD (crystallin gamma D): experiment (PMID 32470390)
- CLEC3B (C-type lectin domain family 3 member B): experiment (PMID 32470390)
- AL157895.1: experiment (PMID 32470390)
- MEIS1 (Meis homeobox 1): experiment (PMID 32470390)
- CRHBP (corticotropin releasing hormone binding protein): experiment (PMID 32470390)
- MPL (MPL proto-oncogene, thrombopoietin receptor): experiment (PMID 32470390)
- SPINK2 (serine peptidase inhibitor Kazal type 2): experiment (PMID 32470390)
- ATP8B4 (ATPase phospholipid transporting 8B4 (putative)): experiment (PMID 32470390)
- AVP (arginine vasopressin): experiment (PMID 32470390)
- EXD2 (exonuclease 3'-5' domain containing 2): experiment (PMID 32470390)
- VWF (von Willebrand factor): experiment (PMID 32470390)
- MSRB3 (methionine sulfoxide reductase B3): experiment (PMID 32470390)
- MMRN1 (multimerin 1): experiment (PMID 32470390)
- ELN (elastin): experiment (PMID 32470390)
- FAM124B (family with sequence similarity 124 member B): experiment (PMID 32470390)
- HLF (HLF transcription factor, PAR bZIP family member): experiment (PMID 32470390)
- THY1 (Thy-1 cell surface antigen): experiment (PMID 32470390)
- HOXB6 (homeobox B6): experiment (PMID 32470390)
- KCNJ13 (potassium inwardly rectifying channel subfamily J member 13): experiment (PMID 32470390)
- LAPTM4B (lysosomal protein transmembrane 4 beta): experiment (PMID 32470390)

Cell Ontology: CL:0000037
Papers: Extensive Remodeling of the Immune Microenvironment in B-cell Acute Lymphoblastic Leukemia. Cancer cell 2020 (PMID 32470390)
